microRNA set: GO0090102 cochlea development
Species: Homo sapiens
Database: miEAA, miRWalk GO mature

microRNAs (20):
- hsa-let-7b-5p
- hsa-miR-10a-5p
- hsa-miR-128-3p
- hsa-miR-138-5p
- hsa-miR-148b-3p
- hsa-miR-181a-5p
- hsa-miR-193b-3p
- hsa-miR-199b-5p
- hsa-miR-210-3p
- hsa-miR-222-3p
- hsa-miR-23a-3p
- hsa-miR-25-3p
- hsa-miR-26b-5p
- hsa-miR-296-3p
- hsa-miR-30c-5p
- hsa-miR-335-5p
- hsa-miR-423-5p
- hsa-miR-524-5p
- hsa-miR-9-5p
- hsa-miR-92a-3p
